GO term: endodeoxyribonuclease complex
Species: Xenopus tropicalis
Database: Gene Ontology annotations
Description: A protein complex which is capable of endodeoxyribonuclease activity.
Identifier: GO:1905347
Parent terms: is a endonuclease complex
Child terms with annotated genes: Holliday junction resolvase complex (3)
Aspect: cellular component
Evidence codes: IBA biological aspect of ancestor

Genes annotated directly (1):
- rag1 (recombination activating gene 1): part of, IBA

Further genes annotated to more specific terms (3):
- eme1 (essential meiotic structure-specific endonuclease 1)
- eme2 (essential meiotic structure-specific endonuclease subunit 2)
- mus81 (MUS81 structure-specific endonuclease subunit)
